Organism: Xenopus laevis
Source: Alliance of Genome Resources disease annotations
Evidence codes: IEA electronic annotation

Associated genes (2):
- dicer1.L (dicer 1, ribonuclease III L homeolog): implicated via orthology, IEA based on DICER1 (Hsa)
- dicer1.S (dicer 1, ribonuclease III S homeolog): implicated via orthology, IEA based on DICER1 (Hsa)

Disease: pleuropulmonary blastoma
A pulmonary blastoma that derives from the lung or pleural cavity.
Identifier: DOID:4769
Synonyms: DICER1-RELATED PLEUROPULMONARY BLASTOMA CANCER PREDISPOSITION SYNDROME; PPB; PPB familial tumor and dysplasia syndrome; PPBFTDS
Parent terms: is a pulmonary blastoma
